Organism: Drosophila melanogaster
Source: Alliance of Genome Resources disease annotations
Evidence codes: IEA electronic annotation

Associated genes (1):
- Upf3 (Upf3): implicated via orthology, IEA based on UPF3B (Hsa)

Disease: syndromic X-linked intellectual disability 14
A syndromic X-linked intellectual disability characterized by mild to severe intellectual disability, autistic features, slender build, poor musculature, long, thin face, high-arched palate, high nasal bridge, and pectus deformities that has material basis in mutation in the UPF3B gene on chromosome Xq24.
Identifier: DOID:0060821
Synonyms: MRXS14; syndromic X-linked intellectual developmental disorder 14; syndromic X-linked mental retardation 14
Parent terms: is a syndromic X-linked intellectual disability
